Organism: Xenopus laevis
Source: Gene Ontology annotations
Aspect: molecular function
Evidence codes: IEA electronic annotation

Genes annotated directly (2):
- fhit.S (fragile histidine triad S homeolog): enables, IEA
- fhit.L (fragile histidine triad L homeolog): enables, IEA

GO term: adenylylsulfate-ammonia adenylyltransferase activity
Catalysis of the reaction: 5'-adenylyl sulfate + NH4 = adenosine 5'-phosphoramidate + 2 H+ + sulfate.
Identifier: GO:0047352
Synonyms: adenylylsulphate-ammonia adenylyltransferase activity
Parent terms: is a adenylyltransferase activity
